# Phosphatidylinositol-4-phosphate 5-kinase, core, subgroup

Organism: Homo sapiens
Source: Harmonizome dataset InterPro Predicted Protein Domain Annotations
Set type: protein domain
Association: protein-protein domain associations by sequence similarity to domain signatures
Measurement: association by computational motif search

Genes (7):
PIP4K2A, PIP4K2C, PIKFYVE, PIP5K1A, PIP5K1C, PIP5K1B, PIP4K2B

Link: https://www.ebi.ac.uk/interpro/entry/IPR016034
